astrocyte differentiation
Sus scrofa, Gene Ontology annotations

The process in which a relatively unspecialized cell acquires the specialized features of an astrocyte. An astrocyte is the most abundant type of glial cell. Astrocytes provide support for neurons and regulate the environment in which they function.

Identifier: GO:0048708
Parent terms: is a glial cell differentiation; part of central nervous system development
Child terms with annotated genes: astrocyte development (12)
Aspect: biological process
Evidence codes: IEA electronic annotation; ISS sequence or structural similarity

Genes annotated directly (1):
- STAT3 (signal transducer and activator of transcription 3): involved in, ISS

Genes annotated directly: involved in, IEA (5):
- CUL4B (cullin 4B)
- EIF2B5 (eukaryotic translation initiation factor 2B subunit epsilon)
- HES5 (hes family bHLH transcription factor 5)
- NR3C1 (nuclear receptor subfamily 3 group C member 1)
- VPS54 (VPS54 subunit of GARP complex)

Further genes annotated to more specific terms (11):
CNTF, C1QA, AGER, DLL1, C5AR1, APP, IFNG, TREM2, PSEN1, S100A9, TNFRSF1A
